Olfm3
Mus musculus, miEAA, miRTarBase mature

microRNAs (2):
- mmu-miR-340-5p
- mmu-miR-15a-5p
